Organism: Homo sapiens
Source: Probes & Drugs

Targets (4):
- NCOR2 (nuclear receptor corepressor 2): cellular pActivity 6.06
- HDAC3 (histone deacetylase 3): cellular pActivity 6.06
- HDAC2 (histone deacetylase 2): cellular pActivity 5.92
- HDAC1 (histone deacetylase 1): cellular pActivity 6.44

Compound: HD-TAC4
